# cell differentiation

Organism: Candida albicans SC5314
Source: Gene Ontology annotations
Aspect: biological process
Evidence codes: IBA biological aspect of ancestor; IMP mutant phenotype

The cellular developmental process in which a relatively unspecialized cell, e.g. embryonic or regenerative cell, acquires specialized structural and/or functional features that characterize a specific cell. Differentiation includes the processes involved in commitment of a cell to a specific fate and its subsequent development to the mature state.

Genes annotated directly (1):
- MTLALPHA2: acts upstream of or within, IMP PMID:14622594

Genes annotated directly: involved in, IBA (5):
- CAALFM_C602190CA (serine/threonine/tyrosine protein kinase)
- GRF10 (Grf10p)
- RFG1 (HMG domain-containing transcriptional repressor)
- RIM111
- YOX1 (Yox1p)

Further genes annotated to more specific terms (35):
- PEP7 (Pep7p)
- CDC11 (septin)
- VPS11 (tethering complex subunit)
- CAALFM_C113690CA (SNAP receptor)
- VPS17 (retromer subunit)
- TPS1 (alpha,alpha-trehalose-phosphate synthase (UDP-forming) TPS1)
- PHHB (4a-hydroxytetrahydrobiopterin dehydratase)
- HOG1 (mitogen-activated protein kinase)
- DIT2 (putative cytochrome)
- CDA2 (chitin deacetylase)
- RIM13 (Rim13p)
- VPS27 (ESCRT-0 subunit protein)
- SEC14 (phosphatidylinositol/phosphatidylcholine transfer protein)
- GOA1 (Goa1p)
- CMD1 (calmodulin)
- SEC8 (exocyst subunit)
- CLA4 (serine/threonine protein kinase)
- CAALFM_C406650WA (sorting nexin 1)
- PGA4 (1,3-beta-glucanosyltransferase)
- OLE1 (stearoyl-CoA 9-desaturase)
- EFG1 (KilA-N domain-containing central transcriptional regulator EFG1)
- CDC10 (septin)
- NRG1 (Nrg1p)
- SUV3 (ATP-dependent RNA helicase)
- MDS3 (Mds3p)
- SSO2 (syntaxin)
- ISW2 (DNA translocase)
- VPS34 (phosphatidylinositol 3-kinase)
- CST20 (mitogen-activated protein kinase kinase kinase kinase)
- NTH1 (alpha,alpha-trehalase NTH1)
- HSE1 (ESCRT-0 subunit protein)
- RIM101 (alkaline-responsive transcriptional regulator)
- IME2 (protein kinase)
- BMH1 (14-3-3 family protein)
- SCH9 (serine/threonine protein kinase)

Identifier: GO:0030154
Parent terms: is a cellular developmental process
Child terms with annotated genes: cell development (35)
